# brachydactyly syndrome

Organism: Homo sapiens
Source: Harmonizome dataset HPO Gene-Disease Associations
Set type: phenotype
Association: gene-phenotype associations by mapping disease genes to disease phenotypes
Measurement: association by data aggregation

Genes (192):
A2ML1, ADAMTS10, ADAMTSL2, AKT1, ALX3, ANKRD11, ANTXR2, ARHGAP31, ARID1B, ARL6, ATP7A, ATRX, B3GALT6, B3GLCT, BBS1, BBS10, BBS12, BBS2, BBS4, BBS5, BBS7, BBS9, BCR, BHLHA9, BMP2,
BMP4, BMPR1B, BRAF, C12orf57, CCDC22, CDKL5, CEP290, CHD7, CHN1, CHST3, CILK1, CITED2, COL10A1, COL11A1, COL11A2, COL2A1, COMP, CRKL, CTSK, DHCR7, DOCK6, DYNC2H1, DYNC2I1, DYNC2I2, EFNB1,
EIF2AK3, EOGT, EPHX1, ESCO2, EVC, EXT1, FAM111A, FBN1, FGD1, FGF9, FGFR1, FGFR2, FGFR3, FIG4, FLII, FLNA, FLNB, FOXG1, FTO, GABRD, GATA4, GATA5, GATA6, GDF1, GDF5,
GHR, GJA1, GJA5, GJB3, GJB4, GLI3, GNAS, GNAS-AS1, GPX4, HDAC4, HDAC6, HOXA13, HOXD13, IFT122, IFT140, IFT172, IFT27, IFT43, IFT80, IGF1R, IHH, INPPL1, INSR, JAG1, KAT6B,
KCNAB2, KDM5C, KDM6A, KLLN, KMT2D, KRAS, LBR, LIG4, LTBP2, LZTFL1, MAPK1, MBD5, MECP2, MED12, MKKS, MKS1, MRPS16, NKX2-5, NOG, NOTCH1, NOTCH2, NPR2, NRAS, NSUN2, NTNG1,
OFD1, PAPSS2, PAX3, PCNT, PCYT1A, PDE4D, PIGL, PIK3CA, PIK3R1, PITX1, PRDM16, PRKAR1A, PTCH1, PTDSS1, PTEN, PTH1R, PTPN11, RAB23, RAF1, RAI1, RB1, RBPJ, RIT1, RMRP, RNU4ATAC,
ROR2, RPS6KA3, RUNX2, SDHB, SDHC, SDHD, SEMA3E, SH3PXD2B, SHOC2, SHOX, SIL1, SIM1, SIX6, SKI, SLC26A2, SLC35D1, SLCO5A1, SLURP1, SMAD4, SMARCA2, SOS1, SRCAP, STX16, SULF1, TBX22,
TCF12, TCTN3, TRIM32, TRIP11, TRPS1, TRPV4, TTC21B, TTC8, TWIST1, UPF3B, WASHC5, WDPCP, WDR19, WDR35, WNT5A, ZDHHC9, ZFPM2

Link: http://compbio.charite.de/hpoweb/showterm?id=HP:0001156
